Gene set: HAT1
Species: Homo sapiens
Database: Harmonizome dataset Pathway Commons Protein-Protein Interactions
Description: histone acetyltransferase 1. The protein encoded by this gene is a type B histone acetyltransferase (HAT) that is involved in the rapid acetylation of newly synthesized cytoplasmic histones, which are in turn imported into the nucleus for de novo deposition onto nascent DNA chains. Histone acetylation, particularly of histone H4, plays an important role in replication-dependent chromatin assembly. Specifically, this HAT can acetylate soluble but not nucleosomal histone H4 at lysines 5 and 12, and to a lesser degree, histone H2A at lysine 5. Alternatively spliced transcript variants have been identified for this gene. [provided by RefSeq, Jun 2009] (NCBI Entrez Gene Database, 8520)
Link: http://www.ncbi.nlm.nih.gov/gene/8520
Set type: interacting protein
Association: protein-protein associations from low-throughput or high-throughput protein-protein interaction data
Measurement: association by data aggregation

Genes (792):
AARS1, ABCB10, ABCD1, ABCD3, ACAA1, ACACA, ACBD5, ACLY, ACOT8, ACTB, ACTBL2, ACTG1, ACTG2, ACTN1, ACTN2, ACTN3, ACTN4, ADK, AFG3L2, AGPAT5, AGPS, AHCY, AHCYL2, AIFM1, AIMP1,
ALAD, ALB, ALDH18A1, ALDH1L2, ALDH2, ALDH3A2, AMPD1, ANAPC7, ANKHD1, ANKRD17, AP1B1, AP2B1, AP3B1, APEH, ARG1, ARHGAP4, ARHGEF2, ARHGEF7, ASCC3, ASF1A, ASF1B, ASXL1, ASXL2, ATAD1, ATAD3A,
ATAD3C, ATG10, ATG3, ATG4B, ATG7, ATL3, ATP1A1, ATP1A2, ATP1A3, ATP1A4, ATP2A1, ATP2A2, ATP2A3, ATP2B1, ATP2B2, ATP2B3, ATP2B4, ATP4A, ATP5F1A, ATP5F1B, ATP6V1A, ATP6V1B2, ATP6V1H, ATXN10, ATXN2L,
BABAM2, BAG4, BAG6, BAP1, BCAS2, BCKDHA, BCL2A1, BRIX1, BUB3, BZW2, C18orf32, C1QBP, C8orf33, CAD, CALR, CAMK2D, CAND1, CANX, CAP1, CAPN2, CAPZA1, CARD9, CARS1, CAT, CBR3,
CBS, CBX1, CBX3, CCDC47, CCT2, CCT3, CCT5, CCT6A, CCT7, CCT8, CDC37, CDC5L, CEP170, CHAF1A, CHAF1B, CHD4, CHI3L1, CKAP4, CKB, CLGN, CLNS1A, CLTC, CLTCL1, CNN3, CNOT10,
CNOT11, CNOT3, COA6, COLGALT1, COMT, COPA, COPB1, COPB2, COPE, COPG1, COPG2, COPS5, CORO7, COXFA4, CPSF1, CPSF6, CPT1A, CSDE1, CSE1L, CSTB, CSTF3, CTPS1, CTPS2, CTSA, CUL3,
CUL4A, CUL4B, CYFIP1, CYFIP2, CYRIA, CYRIB, DAP3, DARS1, DAXX, DAZAP1, DCAF1, DCAF11, DCTN2, DDA1, DDB1, DDOST, DDX1, DDX17, DDX21, DDX24, DDX27, DDX3X, DDX5, DGAT2L7P, DHCR24,
DHCR7, DHX15, DHX30, DHX40, DHX57, DHX9, DKC1, DLST, DNAAF4, DNAJA1, DNAJA2, DNAJC10, DNAJC9, DNM1, DNM1L, DNM2, DNM3, DOCK8, DPY19L1, DPY19L3, DPYSL2, DSP, DUT, DYNC1H1, DYNC1I2,
DYNC1LI1, DYNC1LI2, EEF1A1, EEF1A2, EEF1B2, EEF1D, EEF1G, EEF2, EFTUD2, EIF3B, EIF3D, EIF3F, EIF3H, EIF4A1, EIF4A2, EIF4G1, EIF4G3, EIF5A, EIF6, ELAVL1, ELMO2, ENO1, ENO2, ERGIC3, ERLIN1,
ERLIN2, ESYT1, ESYT2, EWSR1, EXOC5, EXOSC1, EXOSC10, EXOSC2, EXOSC4, EXOSC9, FAF1, FAF2, FAR1, FASN, FAU, FBL, FDFT1, FKBP14, FKBP8, FLCN, FLNA, FLNB, FNIP1, FOXK1, FOXK2,
FTSJ3, FUS, G3BP1, GABARAP, GABARAPL2, GALK1, GAPDH, GAR1, GARS1, GART, GFAP, GFPT1, GFPT2, GLA, GMPPA, GMPS, GNA12, GNA13, GNAI2, GNAI3, GNAL, GNAO1, GNAS, GNAT3, GNL2,
GNL3, GOLPH3, GPC4, GPC6, GRK2, GRK3, GRSF1, GRWD1, GSTP1, GTF2I, H1-0, H1-10, H1-2, H2AC19, H2AC20, H2AC4, H2AX, H2AZ2, H2BC13, H2BC21, H3-3A, H3-4, H3C2, H4C6, HACD3,
HADHA, HADHB, HARS1, HCFC1, HEATR3, HLA-B, HNRNPA0, HNRNPA1, HNRNPA2B1, HNRNPA3, HNRNPAB, HNRNPC, HNRNPD, HNRNPDL, HNRNPF, HNRNPH1, HNRNPH2, HNRNPH3, HNRNPK, HNRNPL, HNRNPM, HNRNPR, HNRNPU, HP1BP3, HPRT1,
HSD17B10, HSD17B4, HSDL2, HSP90AA1, HSP90AA2P, HSP90AA4P, HSP90AB1, HSP90AB2P, HSP90AB4P, HSP90B1, HSPA1B, HSPA1L, HSPA4, HSPA5, HSPA6, HSPA7, HSPA8, HSPA9, HSPD1, HSPE1, HSPH1, IARS1, IDH1, IDH2, IFRD2,
IGF2BP1, IGF2BP2, IGF2BP3, IKBIP, IKBKB, IKBKG, ILF2, ILF3, ILKAP, IMMT, IMPDH2, IPO4, IPO5, IPO7, IPO8, IPO9, ITGB2, KARS1, KAT2A, KAT2B, KBTBD6, KCNH2, KCTD12, KDM1B, KEAP1,
KHSRP, KIF5A, KIF5B, KIF5C, KLC1, KPNB1, KRI1, KRT1, KRT10, KRT13, KRT14, KRT16, KRT2, KRT24, KRT5, KRT6C, KRT71, KRT75, KRT9, KTN1, KYAT3, LANCL1, LARP1, LARS1, LCP1,
LGALS3BP, LGMN, LLGL1, LMAN2, LPCAT1, LPCAT2, LRPPRC, LRRC8C, LSM2, LYAR, M6PR, MAP1B, MAP1LC3B2, MAPK1, MARS1, MATR3, MCM2, MCM3, MCM4, MCM6, MCM7, MDH2, MIF, MOGS, MOV10,
MPP2, MRPL45, MSH2, MSH6, MTA2, MTCH2, MTHFD1, MTREX, MYBBP1A, MYH9, MYO1E, MYO1F, NAP1L1, NASP, NCAPG, NCKAP1L, NCOA7, NCSTN, NDUFS1, NDUFS8, NEDD4, NEDD4L, NEK9, NIBAN1, NIP7,
NIPSNAP1, NIPSNAP2, NKRF, NOL6, NOMO1, NONO, NOP2, NPM1, NRDC, NSF, NSMAF, NUCLEOLIN, NUDT1, NUDT16L1, NUDT21, NUFIP2, NUP188, NUP210, NUP214, NUP62, NUP88, NXF1, OGDH, OGDHL, OGT,
OLA1, OPLAH, OTULINL, PABPC1, PABPC3, PABPC4, PAICS, PARP1, PCBD1, PCBP1, PCBP2, PDCD6IP, PDHA1, PDHB, PDIA6, PDXK, PFKL, PFKP, PFN1, PHGDH, PLAA, PLIN3, PLOD1, PLRG1, PLS1,
PLS3, POFUT2, POLD1, POLR1A, PPA1, PPA2, PPIA, PPM1G, PPP1CA, PPP1CB, PPP1CC, PPP2CA, PPP2CB, PPP2R1A, PPP2R2A, PPP2R2B, PPT1, PRDX1, PRDX2, PRDX3, PRDX4, PRH2, PRKAA1, PRKACA, PRKACB,
PRKAG1, PRKCD, PRKCI, PRKCZ, PRKDC, PRMT1, PRMT5, PRPF19, PRPF6, PRR4, PSMB1, PSMC3, PSMC4, PSMC5, PSMC6, PSMD1, PSMD11, PSMD12, PSMD13, PSMD14, PSMD2, PSMD3, PSMD6, PSMD7, PSME3,
PTBP1, PTK2B, PUF60, PWP1, QARS, RAB3GAP2, RANBP6, RARS1, RBBP4, RBBP7, RBM14, RBM28, RBM39, RBMXL2, RCBTB1, RCN2, RFC5, RNH1, RNMT, RNPEP, RO60, RPAP2, RPF2, RPL10, RPL10A,
RPL10L, RPL11, RPL12, RPL13, RPL14, RPL15, RPL18, RPL18A, RPL19, RPL21, RPL22, RPL23, RPL23A, RPL24, RPL26L1, RPL27, RPL28, RPL3, RPL30, RPL31, RPL36, RPL37A, RPL4, RPL5, RPL6,
RPL7A, RPL7L1, RPL8, RPLP0, RPLP1, RPLP2, RPS10, RPS13, RPS14, RPS15A, RPS16, RPS17, RPS18, RPS2, RPS20, RPS23, RPS24, RPS25, RPS3, RPS4X, RPS5, RPS6, RPS6KA1, RPS6KA2, RPS6KA3,
RPS7, RPS8, RPS9, RRM1, RRP1, RRS1, RSL1D1, RTCB, SART3, SCAMP3, SCCPDH, SCFD2, SCYL1, SDHA, SDHB, SEC23A, SEC23B, SEC24A, SEC24B, SEC24C, SEC63, SERBP1, SERPINB8, SERPINH1, SF3A1,
SF3B1, SF3B3, SFPQ, SFXN3, SH3BP1, SLC1A5, SLC25A12, SLC25A13, SLC25A24, SLC25A3, SLC25A5, SLC25A6, SLC3A2, SLC7A5, SLK, SMAD7, SMARCA4, SMARCB1, SNRNP200, SNRNP70, SNRPA, SNRPB, SNRPC, SNRPD1, SNRPD2,
SNRPD3, SNRPE, SNRPG, SPTAN1, SQOR, SQSTM1, SRPRA, SRRM2, SRSF1, SRSF10, SRSF3, SRSF5, SRSF7, SSB, SSBP1, SSR4, STAT3, STBD1, STXBP2, SUMO2, SUN2, SURF4, SYNCRIP, TAF15, TARS1,
TBC1D15, TCP1, TECR, TEFM, TEX10, TFG, THOC6, TIA1, TIAL1, TIMM50, TMA16, TMEM11, TMEM160, TMPO, TNPO1, TNPO2, TNRC6B, TOP1, TP53BP1, TPI1, TPP1, TRA2A, TRAP1, TRIM28, TRIP13,
TSR1, TSR2, TUBA1C, TUBA4A, TUBAL3, TUBB, TUBB1, TUBB2A, TUBB3, TUBB4A, TUBB4B, TUBB8, TUFM, TXN, U2AF1, U2AF2, U2SURP, UBA1, UBA52, UBA7, UBC, UBD, UBE2A, UBE2O, UBE3C,
UBR7, UIMC1, UNC80, UQCRC2, USP10, USP11, USP15, USP7, UTP18, VARS1, VCP, VDAC2, VIM, VPS35, WASHC5, WBP2, WDFY3, WDR36, WDR77, XPO1, XPO4, XPO7, XPOT, XRCC4, XRCC5,
XRCC6, XRN2, YAE1, YBX1, YBX3, YTHDC2, YTHDF1, YTHDF2, YWHAE, YWHAQ, YWHAZ, ZC3H4, ZC3HAV1L, ZGPAT, ZMPSTE24, ZNF510, ZWILCH
